Organism: Gallus gallus
Source: Gene Ontology annotations
Aspect: biological process
Evidence codes: IBA biological aspect of ancestor; IEA electronic annotation

Genes annotated directly (2):
- ANKH: involved in, IEA
- ENPP1 (ectonucleotide pyrophosphatase/phosphodiesterase 1): involved in, IBA; IEA

GO term: inorganic diphosphate transport
The directed movement of inorganic diphosphate into, out of or within a cell, or between cells, by means of some agent such as a transporter or pore.
Identifier: GO:0030505
Synonyms: inorganic pyrophosphate transport
Parent terms: is a inorganic anion transport
